Disease: combined oxidative phosphorylation deficiency 11
Species: Homo sapiens
Database: Alliance of Genome Resources disease annotations
Description: A combined oxidative phosphorylation deficiency characterized by neonatal hypotonia, lactic acidosis, death in infancy and in some cases respiratory insufficiency, foot deformities, or seizures that has material basis in homozygous or compound heterozygous mutation in the RMND1 gene on chromosome 6q25.1.
Identifier: DOID:0111481
Synonyms: combined oxidative phosphorylation defect type 11; COXPD11; infantile encephaloneuromyopathy, due to mitochondrial translation defect
Parent terms: is a autosomal recessive disease; is a combined oxidative phosphorylation deficiency
Evidence codes: IAGP association of genotype and phenotype

Associated genes (1):
- RMND1 (required for meiotic nuclear division 1 homolog): implicated, IAGP
